Organism: Homo sapiens
Source: DSigDB
Evidence: PubChem bioassay activity

Targets (3):
- ALDH1A1 (aldehyde dehydrogenase 1 family member A1): Potency 6.3096 uM
- VDR (vitamin D receptor): Potency 19.9526 uM
- HPGD (15-hydroxyprostaglandin dehydrogenase): Potency 8.9125 uM

Compound: DIALLYL DISULFIDE
